Disease: Squamous intraepithelial lesion
Species: Homo sapiens
Database: DisGeNET, all sources
UMLS: C0333873
Class: Neoplastic Process

Score 0.1 to 0.3 (1):
CDKN2A

Score below 0.1, mostly text-mined (72):
- TP53 (tumor protein p53)
- H3P10 (H3 histone pseudogene 10)
- STS (steroid sulfatase)
- IL10 (interleukin 10)
- PYCARD (PYD and CARD domain containing)
- TNF (tumor necrosis factor)
- BCL2 (BCL2 apoptosis regulator)
- ERCC2 (ERCC excision repair 2, TFIIH core complex helicase subunit)
- ERCC4 (ERCC excision repair 4, endonuclease catalytic subunit)
- HLA-G (major histocompatibility complex, class I, G)
- MKI67 (marker of proliferation Ki-67)
- MMP9 (matrix metallopeptidase 9)
- PMEL (premelanosome protein)
- STIL (STIL centriolar assembly protein)
- SIRT1 (sirtuin 1)
- PDXP (pyridoxal phosphatase)
- MIB1 (MIB E3 ubiquitin protein ligase 1)
- FAS (Fas cell surface death receptor)
- CARS1 (cysteinyl-tRNA synthetase 1)
- CD1A (CD1a molecule)
- CD40 (CD40 molecule)
- CD68 (CD68 molecule)
- CDKN1B (cyclin dependent kinase inhibitor 1B)
- CTNNB1 (catenin beta 1)
- CYP2E1 (cytochrome P450 family 2 subfamily E member 1)
- DSP (desmoplakin)
- EGFR (epidermal growth factor receptor)
- ERBB2 (erb-b2 receptor tyrosine kinase 2)
- ERCC1 (ERCC excision repair 1, endonuclease non-catalytic subunit)
- GSTT1 (glutathione S-transferase theta 1)
- SERPIND1 (serpin family D member 1)
- HLA-DRB1 (major histocompatibility complex, class II, DR beta 1)
- ID1 (inhibitor of DNA binding 1)
- IGFBP3 (insulin like growth factor binding protein 3)
- IL1B (interleukin 1 beta)
- IL4 (interleukin 4)
- IL6 (interleukin 6)
- MGMT (O-6-methylguanine-DNA methyltransferase)
- MTHFR (methylenetetrahydrofolate reductase)
- MYC (MYC proto-oncogene, bHLH transcription factor)
- NUCLEOLIN (nucleolin multifunctional protein)
- NFKB1 (nuclear factor kappa B subunit 1)
- PSMA1 (proteasome 20S subunit alpha 1)
- PTEN (phosphatase and tensin homolog)
- RBP1 (retinol binding protein 1)
- CCL2 (C-C motif chemokine ligand 2)
- CCL20 (C-C motif chemokine ligand 20)
- CXCL12 (C-X-C motif chemokine ligand 12)
- TAL1 (TAL bHLH transcription factor 1, erythroid differentiation factor)
- TDO2 (tryptophan 2,3-dioxygenase)
- TGFB1 (transforming growth factor beta 1)
- TNFRSF1A (TNF receptor superfamily member 1A)
- XRCC1 (X-ray repair cross complementing 1)
- ARID1A (AT-rich interaction domain 1A)
- ARHGEF7 (Rho guanine nucleotide exchange factor 7)
- CCNA1 (cyclin A1)
- OSMR (oncostatin M receptor)
- BAG3 (BAG cochaperone 3)
- EFS (embryonal Fyn-associated substrate)
- CTCF (CCCTC-binding factor)
- FOXP3 (forkhead box P3)
- ASCC1 (activating signal cointegrator 1 complex subunit 1)
- IMP3 (IMP U3 small nucleolar ribonucleoprotein 3)
- POLR3E (RNA polymerase III subunit E)
- TCIM (transcriptional and immune response regulator)
- IL33 (interleukin 33)
- HCN1 (hyperpolarization activated cyclic nucleotide gated potassium channel 1)
- CYCSP38 (CYCS pseudogene 38)
- MIR204 (microRNA 204)
- CCR2 (C-C motif chemokine receptor 2)
- TRAP
- H3P40 (H3 histone pseudogene 40)
